Organism: Homo sapiens
Source: Enrichr library ChEA 2022
Set type: target genes near binding peaks of a transcription factor in ChIP experiments
Resource: https://maayanlab.cloud/chea3/

Genes (1154):
A1BG, AAAS, AARS2, ABCB7, ABCC10, ABCD4, ABHD8, ABL1, ABL2, ABTB2, ACOT7, ACSM3, ACTR6, ACTRT3, ADAM32, ADAMTS3, ADAMTSL5, ADAT2, ADGRD2, ADGRE5, ADGRG1, ADHFE1, ADM, ADPRH, ADPRHL1,
ADPRM, ADRB2, ADRM1, ADSL, AFTPH, AGFG2, AGO2, AGO3, AGPAT1, AGR2, AK9, AKIRIN1, AKR1B1, ALDH3A2, ALDH3B1, ALG5, ALG9, ALS2, ALYREF, AMDHD2, AMER1, AMMECR1L, AMOTL1, ANAPC4, ANG,
ANKMY1, ANKRD30BL, ANKRD36, ANKRD36B, ANKRD46, ANXA2, AP1G2, AP2B1, AP2S1, AP5S1, API5, AQR, ARFIP1, ARFRP1, ARHGAP24, ARHGAP25, ARHGEF1, ARIH1, ARIH2, ARL14EP, ARL2BP, ARL4C, ARL6IP1, ARL8B, ARMH3,
ARRDC1, ARRDC3, ASB6, ATF6, ATG101, ATG5, ATL2, ATP13A1, ATP2A2, ATP5MC1, ATP5MC2, ATP5MC3, ATXN3, AURKAIP1, AZIN1, B9D1, BAIAP2L2, BAK1, BBIP1, BCAS3, BCKDHA, BCL11B, BCL2L2-PABPN1, BCL9L, BCLAF1,
BCS1L, BFAR, BGLAP, BHLHE40, BPGM, BRAF, BRD2, BRD7, BRIX1, BRWD1, BRWD3, BTBD19, BYSL, C1GALT1C1, C1GALT1C1L, C1QBP, CAB39, CACYBP, CAMP, CAMTA2, CAP1, CARD8, CBLL1, CCAR2, CCDC117,
CCDC174, CCDC30, CCDC59, CCDC6, CCDC85B, CCDC88C, CCDC90B, CCDC97, CCT7, CD248, CD274, CD72, CDIPT, CDK4, CDK5RAP1, CDKN2AIP, CDPF1, CDYL, CEACAM19, CELA3B, CENPH, CENPL, CEP120, CEP135, CETN3,
CFAP20, CFAP298, CGGBP1, CHAF1A, CHPF2, CHST11, CIAO3, CIMAP1B, CINP, CIPC, CIZ1, CKMT1A, CKMT1B, CLASP1, CLCF1, CLDN7, CLK3, CLNS1A, CLTB, CNIH4, CNOT12, CNOT8, CNST, COA1, COG2,
COG3, COIL, COMMD5, COPA, COPS4, COPS7A, COPS8, COPS9, COQ2, COQ5, COQ7, CORO1B, COX4I1, COX5A, COX7A2, CPA6, CPEB3, CRBN, CRCP, CREB3, CROCC, CSNK2A2, CSPP1, CTF1, CUEDC2,
CYB561A3, CYB561D1, CYB5R4, CYFIP1, CYP1A1, CYP1B1, CYP20A1, CYP24A1, CYREN, CYTH2, DAPP1, DARS1, DCAF10, DCP1A, DCPH1, DDB1, DDIT4, DDX18, DDX41, DDX46, DDX47, DDX5, DEDD, DEF8, DENND1B,
DENND4B, DENND6B, DEPDC5, DET1, DHRS4, DHX30, DHX8, DIDO1, DKK2, DLG1, DLG4, DNAJB1, DNAJB4, DNAJC11, DNAJC16, DNAL1, DNPEP, DOK1, DOT1L, DPH7, DPP8, DPY19L4, DRC2, DRG1, DRG2,
DTL, DTNB, DUSP11, DUSP12, DUSP22, DUSP6, DUSP7, DYNLT1, E2F7, ECSIT, EDEM3, EEF1A1, EEF1AKMT2, EFL1, EGLN2, EHD1, EI24, EIF1AD, EIF1B, EIF2A, EIF2AK4, EIF2B4, EIF2D, EIF2S1, EIF3D,
EIF3G, EIF3J, EIF4E2, EIF4G1, EIF5A, EIF5B, EIF6, ELAC2, EMC1, EMC4, EMC8, EML3, ENOSF1, EPRS1, ERAL1, ERAP1, ERCC1, ERH, ERP44, ESYT2, ETF1, ETV5, EXD2, EXD3, EXOSC4,
EXOSC6, EXT2, FAF1, FAM107B, FAM133B, FAM151B, FAM153A, FAM153B, FAM156A, FAM199X, FAM3C, FAM86B1, FAM86B2, FBLIM1, FBXL6, FBXO31, FBXW2, FEM1B, FGB, FGFBP3, FIS1, FKBP8, FLOT1, FLYWCH1, FMNL2,
FMO1, FNTA, FOCAD, FOXO1, FRA10AC1, FRMD8, FRS3, FUNDC1, FYB2, FYTTD1, G0S2, GALNT10, GBE1, GCFC2, GEMIN7, GFM1, GGA1, GHR, GK5, GLI4, GLIPR1, GLTP, GMEB1, GMEB2, GNA11,
GOLPH3, GORASP2, GOSR1, GOT2, GPATCH4, GPATCH8, GPC1, GPCPD1, GPN1, GRAMD2A, GRHL2, GSTP1, GTF3A, GTPBP4, H1-4, H2BC4, HACD1, HARS2, HBEGF, HCFC1R1, HDDC3, HDGF, HDLBP, HERPUD1, HES7,
HEXIM2, HHATL, HIBCH, HIF1AN, HIGD2A, HINT3, HIPK1, HIVEP3, HMGCLL1, HMGN1, HNRNPA1L2, HNRNPD, HNRNPF, HNRNPUL1, HOOK2, HRCT1, HSPA1B, HSPA6, HSPA8, HSPA9, HTRA1, IBA57, IDH1, IFT46, IFT56,
IKBKG, IL1B, IL33R, INF2, INPP5E, INSIG1, INTS1, INTS14, INTS4, INTS6, IPO5, IPO9, IST1, ITGA2, ITM2B, JAGN1, JMY, JUNB, JUP, KANK1, KATNA1, KATNBL1, KCNIP4, KCTD21, KDM1A,
KDM1B, KDM3B, KHDRBS1, KIAA1217, KIFAP3, KLF11, KLHDC2, KLHL12, KLHL9, KLK6, KMT2A, KPNA3, KPNA7, KPNB1, KRIT1, KRT16, KRT17, KRT7, KRTCAP2, LAMB3, LAMC1, LARGE1, LARS1, LBHD1, LDAH,
LEO1, LGALS9B, LMNA, LNPEP, LNX1, LOC728743, LRIG2, LRRC47, LRRC59, LRRC75B, LRRC8A, LRRK1, LSM10, LTBP4, LYRM7, LYST, LZTS2, MACROD2, MAGED1, MAN1A1, MAN2C1, MAP3K21, MAPK13, MAPK14, MAPK1IP1L,
MAPT, MARS1, MARVELD3, MBD2, MBD6, MDC1, MDGA1, MDM4, MDP1, MEA1, MED19, MED23, MED24, MED4, MEGF8, MEIG1, MEIS2, MELTF, MESD, MEST, METAP2, METTL15, METTL5, METTL8, MFAP1,
MIA3, MICU1, MID1IP1, MIDN, MIPEP, MLF2, MLST8, MOSPD1, MPHOSPH10, MPLKIP, MRNIP, MRPL23, MRPL39, MRPS10, MRPS2, MRPS31, MRPS33, MSL2, MT1A, MTERF1, MTERF4, MTF1, MTFR1L, MTMR14, MTMR6,
MTOR, MTRES1, MUS81, MYO10, MYOM3, MZT2B, N4BP2L2, NAA20, NAA80, NABP2, NACC1, NADK, NBN, NBPF15, NCBP3, NDUFA12, NDUFA13, NDUFA3, NDUFAB1, NDUFAF3, NDUFAF4, NDUFB7, NDUFB8, NDUFB9, NDUFS3,
NDUFS7, NECAP2, NEK4, NEK9, NFKBIA, NGEF, NIP7, NIPSNAP2, NKD1, NKIRAS2, NLE1, NME1, NMNAT2, NOC3L, NOG, NOL7, NOL9, NOM1, NOMO1, NOMO2, NOMO3, NPIPB13, NPIPB3, NPIPB5, NQO2,
NR2C1, NSDHL, NSMCE4A, NSUN4, NSUN6, NUDT8, NUMA1, NUP54, NUS1, NXF1, OARD1, OCLN, ODR4, ORC5, OSBPL7, OSGEPL1, OSR2, OST4, OTUD3, OTUD6B, OXSR1, P2RX4, PABPC1, PABPC4, PACSIN3,
PADI1, PAGR1, PAIP1, PAN2, PAQR4, PARL, PARP4, PARP6, PARS2, PCBP1, PCBP2, PCID2, PCNP, PCTP, PDE2A, PDS5A, PDSS2, PEMT, PEX1, PEX12, PEX6, PFDN5, PFKP, PGBD1, PGBD2,
PGS1, PHAX, PHF10, PHF12, PHF8, PHLDB2, PHRF1, PIGC, PIGO, PIGW, PIH1D2, PIK3R1, PITPNM1, PKD1L2, PLAAT2, PLCB1, PLCD4, PLCXD2, PLEC, PLEK2, PLEKHA5, PLEKHG4, PLEKHN1, PLGRKT, PLOD2,
PLPP5, PLPP6, PLXNB2, PML, PNKD, PNPLA8, POFUT1, POLDIP2, POLE2, POLQ, POLR2A, POLR2C, POLR2J, POLR2J3, POLR3A, POLR3C, POMK, POPDC2, PPA2, PPARD, PPID, PPIP5K2, PPP1R12A, PPP1R37, PPP1R8,
PPP1R9B, PPP2CB, PPP2R2A, PPP6R1, PPP6R3, PRDM2, PRELID3A, PRKAB2, PRKCH, PRKG2, PRKRA, PRMT9, PRNP, PRP4K, PRPF18, PRPF6, PRPSAP1, PRR14, PRR14L, PRR3, PRRC2C, PRSS22, PSCA, PSMB1, PSMB3,
PSMB7, PSMD1, PSMD6, PTAFR, PTCH1, PTDSS2, PTGR1, PTMA, PTP4A1, PTP4A2, PTPA, PTPN1, PTPN21, PTPN23, PTPRM, PUM1, PUS10, PYURF, QDPR, R3HCC1, RAB12, RAB27A, RAB2B, RAB33B, RABEP2,
RABGGTA, RACK1, RAD21L1, RALGAPB, RARB, RARS1, RAVER1, RBBP4, RBBP5, RBM17, RBM22, RBM25, RBM33, RBM45, RBM48, RCC2, RCHY1, RCOR3, RDH14, REEP4, RELT, REX1BD, RFFL, RGS5, RHOT2,
RINT1, RIPK2, RNF214, RNF216, RNF41, RORA, RP2, RPE, RPEL1, RPL10, RPL11, RPL24, RPL26, RPL36, RPL36A-HNRNPH2, RPL37, RPL37A, RPL5, RPL7L1, RPL8, RPP14, RPS14, RPS15, RPS19, RPS20,
RPS27L, RPS3A, RPS4X, RPS7, RPS9, RRAGB, RRAGD, RRM2, RRN3, RRP7A, RRP8, RSAD1, RSF1, RSRC1, RSRP1, RTTN, RUFY2, RUSC1, RUVBL2, RXRB, S100A16, S100A2, SAAL1, SACK1B, SACK1E,
SAMD4B, SART1, SAV1, SCAF4, SCAF8, SCAND1, SCAND3, SCFD1, SCOC, SCRN3, SCYL3, SDC3, SDHB, SDR42E1, SEC11A, SEC14L1, SEH1L, SELENOH, SEM1, SEMA3B, SEPTIN9, SERPINB1, SERPINB6, SESN2, SETD3,
SF3A3, SFXN4, SGF29, SGTA, SH2B1, SH3GL1, SH3TC1, SH3TC2, SHARPIN, SHBG, SHC1, SIRT1, SIRT6, SIT1, SLC16A3, SLC20A1, SLC25A10, SLC25A24, SLC25A35, SLC25A4, SLC25A45, SLC27A1, SLC27A2, SLC2A9, SLC30A6,
SLC33A1, SLC33A2, SLC35A1, SLC35B2, SLC35E2B, SLC35F2, SLC39A13, SLC3A2, SLC45A4, SLC46A1, SLC48A1, SLC49A4, SLC9A1, SLC9A8, SLCO2B1, SMAD4, SMARCA5, SMARCD1, SMARCD2, SMG8, SMIM12, SMIM13, SMIM7, SMIM8, SMPD1,
SNCA, SNRPD1, SNRPE, SNX16, SNX3, SNX5, SOCS3, SON, SP100, SPAAR, SPHK2, SPP1, SPRED2, SPRYD4, SPRYD7, SQSTM1, SRBD1, SRCAP, SREK1, SRP68, SRP9, SRRM3, SSRP1, ST7L, STAM2,
STOML1, STOML2, STT3B, STX10, STX16, STX17, SUCLA2, SUGT1, SULT1C2, SUPT5H, SYCE3, SYNJ2, SYPL1, SYT12, SYT8, SYVN1, TAB1, TACSTD2, TAMM41, TARS2, TATDN2, TBC1D12, TBC1D14, TBC1D19, TBCCD1,
TBP, TBPL1, TBX3, TCERG1, TCF4, TDG, TENM4, TEX261, TFEB, THAP12, THAP7, THG1L, THOC1, THOC3, THOC5, TIGD2, TIGD4, TIMM10, TINAGL1, TJP2, TLCD1, TLE6, TM2D1, TM6SF1, TMC6,
TMEM101, TMEM102, TMEM106B, TMEM11, TMEM129, TMEM156, TMEM179B, TMEM216, TMEM221, TMEM259, TMEM260, TMEM267, TMEM40, TMEM41B, TMEM69, TNFRSF12A, TNPO2, TNPO3, TNRC18, TOB2, TOMM22, TOR2A, TPD52L2, TPGS1, TPM4,
TPR, TPX2, TRAF6, TRAM1, TRAPPC6B, TRDMT1, TREM1, TRIB1, TRIB3, TRIM34, TRIM38, TRIM41, TRIM56, TRIP11, TRIR, TRMT2A, TRMU, TRNAU1AP, TRPV3, TRRAP, TSFM, TSLIG3B, TSTD2, TTC4, TTC5,
TTI2, TUFM, TVP23B, TXNDC11, TXNDC9, TXNL4B, TXNRD1, TYMP, U2AF2, UBALD2, UBAP1, UBE2J2, UBE2Z, UBE3C, UBP1, UBXN2A, UBXN6, UBXN7, UCHL5, UEVLD, UGGT1, UPK2, UPP1, UQCRB, UQCRC2,
USP16, USP36, USP4, USP42, UTP3, VPS13A, VPS13B, VPS35L, VPS4A, VPS51, VPS53, VRK3, VTA1, WDR18, WDR24, WDR55, WDR59, WDR7, WDR70, WDR74, WDR75, WDR81, WDSUB1, WRNIP1, WSB2,
WWC1, WWP2, XBP1, XKR8, XRN1, XRN2, XTBD1, YBEY, YBX1, YDJC, YLPM1, YTHDF2, ZBED8L, ZBTB1, ZBTB20, ZBTB39, ZBTB45, ZC3H10, ZC3H7A, ZC3HAV1, ZCCHC4, ZDHHC18, ZDHHC5, ZFP3, ZFP36,
ZFP41, ZFP62, ZKSCAN1, ZKSCAN3, ZKSCAN4, ZKSCAN5, ZKSCAN8, ZMPSTE24, ZNF112, ZNF148, ZNF16, ZNF165, ZNF175, ZNF19, ZNF197, ZNF202, ZNF212, ZNF225, ZNF23, ZNF251, ZNF296, ZNF3, ZNF311, ZNF318, ZNF34,
ZNF35, ZNF37A, ZNF394, ZNF398, ZNF425, ZNF44, ZNF445, ZNF48, ZNF496, ZNF501, ZNF502, ZNF512B, ZNF517, ZNF524, ZNF554, ZNF572, ZNF574, ZNF580, ZNF584, ZNF598, ZNF608, ZNF619, ZNF620, ZNF621, ZNF623,
ZNF629, ZNF638, ZNF649, ZNF662, ZNF696, ZNF7, ZNF70, ZNF707, ZNF75A, ZNF76, ZNF768, ZNF776, ZNF777, ZNF783, ZNF787, ZNF789, ZNF790, ZNF84, ZNF843, ZSCAN12, ZSCAN16, ZSCAN21, ZSCAN22, ZSCAN23, ZSCAN25,
ZSCAN26, ZSCAN30, ZSCAN9, ZSWIM4

Gene list: VDR 33458620 ChIP-Seq PrimaryEpithelial Human Prostate
Study: PMID:33458620
